Relations of Homo sapiens C5orf46 in curated interaction databases, through Pathway Commons

C5orf46 interacts with AQP6 (IntAct/BioGRID) [PMID 32296183]; EBP (IntAct/BioGRID) [PMID 32296183]; FAM210B (IntAct/BioGRID) [PMID 32296183]; LHFPL5 (IntAct/BioGRID) [PMID 32296183]; PEX12 (IntAct/BioGRID) [PMID 32296183]; PPCS (IntAct/BioGRID) [PMID 28514442]; RUSF1 (IntAct/BioGRID) [PMID 32296183]; SGTA (IntAct/BioGRID) [PMID 32296183]; SGTB (IntAct/BioGRID) [PMID 32296183]; SLC30A2 (IntAct/BioGRID) [PMID 32296183]; TBXA2R (IntAct/BioGRID) [PMID 32296183]; TIMMDC1 (IntAct/BioGRID) [PMID 32296183]; TMBIM6 (IntAct/BioGRID) [PMID 28514442, 33961781]; TMEM80 (IntAct/BioGRID) [PMID 32296183].